Disease: autosomal recessive distal hereditary motor neuronopathy 9
Species: Mus musculus
Database: Alliance of Genome Resources disease annotations
Description: An autosomal recessive distal hereditary motor neuronopathy characterized by juvenile onset of distal muscle weakness and atrophy, resulting in gait difficulties and that has material basis in homozygous or compound heterozygous mutation in the COQ7 gene on chromosome 16p12.
Identifier: DOID:0081428
Synonyms: distal hereditary motor neuropathy, autosomal recessive 9; HMNR9
Parent terms: is a autosomal recessive distal hereditary motor neuronopathy
Evidence codes: IEA electronic annotation

Associated genes (1):
- Coq7 (demethyl-Q 7): implicated via orthology, IEA based on COQ7 (Hsa)
